Organism: Homo sapiens
Source: Gene Ontology annotations
Aspect: biological process
Evidence codes: TAS traceable author statement

Genes annotated directly (1):
- USP7 (ubiquitin specific peptidase 7): involved in, TAS (has input ACD) PMID:25172512

Further genes annotated to more specific terms (13):
ATM ERCC1 ERCC4 HNRNPD NABP2 NBN RAD50 RTEL1 SMG6 TERF2 TNKS TNKS2 XRCC1

GO term: regulation of telomere capping
Any process that modulates the frequency, rate or extent of telomere capping.
Identifier: GO:1904353
Synonyms: regulation of telomere end protection
Parent terms: is a regulation of telomere maintenance
Regulates: regulates telomere capping
Child terms with annotated genes: negative regulation of telomere capping (8); positive regulation of telomere capping (5); regulation of protection from non-homologous end joining at telomere (3)
